PMC9538974-JCB 202111137 TableS3.xlsx-AD16 EX527 Down Genes GO BP-Unnamed 31
Homo sapiens, Enrichr library Rummagene signatures

Study: PMC9538974
Set type: gene sets mined from supplementary tables of open-access papers
Resource: https://rummagene.com/

Labelled down (18):
ABCC2, AGT, ANXA2, ANXA2P2, COL3A1, COL5A2, DECR1, FERMT1, PID1, PLTP, PSMA3, PSMB10, PSMD14, PTN, SERPINE1, SNAI1, SORBS1, SPARC
